Gene set: gonadal sheath
Species: Drosophila melanogaster
Database: FlyEnrichr library Anatomy GeneRIF Predicted zscore
Set type: genes predicted for the term from their co-expression with genes already linked to it

Genes (17):
Cds, Rh7, Sema1a, Pph13, Ggamma1, wit, anchor, Nep4, dlg1, ths, shi, sgg, tau, Nep3, Sidpn, Lar, trp
